negative regulation of bile acid biosynthetic process (GO:0070858)
Mus musculus, miEAA, GO Annotations indirect mature

microRNAs (2):
mmu-miR-124-3p, mmu-miR-181a-5p
